Organism: Homo sapiens
Source: ChEA3 tissue library, colon
Content: genes co-expressed with the factor in samples of this tissue

Co-expressed genes (300):
AKNA, LAT, KRT72, CD96, ITGAL, SASH3, RASGRP1, STK10, TRAT1, KLRC4-KLRK1, TRAC, CLEC2D, ACAP1, CD48, ARHGAP45, CARD11, KIAA0040, P2RY8, IKZF1, IPCEF1, SEMA4D, APBB1IP, RP11-291L22.9, PRKCB, CD40LG,
CD6, ARMH1, RASGRP2, CELF2, PIK3CD, PARVG, GNG2, SP140, RNF166, DOCK8, CD37, HCLS1, NLRC3, LCK, CORO1A, RP11-75L1.2, WIPF1, TRDC, ARHGAP30, TRAF3IP3, BTG1P1, FYB1, SIGLEC14, TMC8, JAK3,
FCRL3, FMNL1, TBC1D10C, RASAL3, TRBC2, FCMR, TRBC1, EVL, LINGO3, BCL11B, RCSD1, SSH2, LILRA4, IL2RB, PTPRC, TCF7, ITK, ARHGEF1, RIPOR2, SLAMF6, USP20, C16orf54, GPSM3, GATA3, TRBV7-9,
CD28, SEPTIN1, ARHGAP9, PIK3R5, ARHGDIB, DOK2, PLCB2, VAV1, FAM78A, ARHGAP25, MYO1G, PIK3IP1, KCNAB2, YPEL3, PSTPIP1, FGD3, LTB, S1PR4, CD2, ICOS, SP110, DOCK2, LSP1, TESPA1, CLEC12B,
CD53, STAT4, ABTB1, BIN2, ETS1, LAPTM5, RAB44, AGAP2, C11orf21, EVI2A, DENND3, WAS, LCP1, HLA-E, TRAV12-1, NLRP1, PLCH2, CDC42SE1, ITGB2, BTK, LIMD2, CD3D, ARHGAP4, CR1, DEF6,
ZNF671, FCRL1, ANXA2R, KLRK1, ITGAM, INPP5D, RASSF5, GZMM, GIMAP7, NCF1B, PTPN6, TRAV14DV4, TRBV4-1, MOB3A, MAP4K1, TRAV8-4, TMEM71, ADAM8, IL21R, TRBV6-6, CYTH4, PREX1, PADI4, TCL1B, CARMIL2,
MAL, TRAV21, HVCN1, SELL, ARRB2, SIPA1, CERKL, BTN3A1, TRAV8-1, RASSF2, SAP25, ICAM3, RGS14, TSPAN32, NCF1C, THEMIS, VSIR, SLA, LEF1, SPOCK2, RNASE2, ITGB7, FGR, ABCD2, FAM231D,
CCR9, RP11-1094M14.8, KLRB1, RASGRP4, IL16, STAT5A, CCR7, MYO1F, NCKAP1L, FUT7, HRH2, IRAG2, CAMK4, RAC2, EVI2B, OSCAR, RNASE3, CYLD, GPR171, TRGV10, LAT2, ZAP70, PTK2B, TRGC1, GMFG,
ADGRE5, BLK, PCED1B, TRGC2, PTPRCAP, CACNA1I, TRAV12-2, LILRA6, CRTC3, IL7R, RGS19, CD79B, LRCH4, RAB37, PDE7A, HLA-C, GIMAP1-GIMAP5, BTG1, ARAP1, GIMAP4, IGHD, CD8A, TRAV5, CX3CR1, TRGV8,
PLEKHO2, GRAP2, ALOX5, DPEP2, SPI1, FCER2, STAP1, RUNX3, ATG16L2, PPM1M, TRBV21-1, THEMIS2, SIRPB2, TIGIT, TRBV10-3, HLA-A, NCF2, OLIG1, RP11-564A8.8, PTPN22, PTCRA, KLRF1, MAX, LRRK2, BACH2,
TBX21, CSK, LILRA2, MSL3, GRK6, CXorf65, STAT5B, TRBV6-1, ADGRG3, HCK, TRBV18, SUN2, ANKRD13D, ZBTB32, RGS18, TTC24, CD3E, MLC1, SH2D1B, CD7, RIN3, PLXNC1, MATK, FRAT1, NFAM1,
CYFIP2, LRRC25, SIGLEC9, GLT1D1, DOCK11, MNDA, BTLA, CRIP3, TRAV6, CXCR5, NFE2, PAX5, CD5, SELPLG, SIGLEC5, CMTM2, ADGRE1, CLEC12A, GPR18, SUSD3, GPR65, GPR25, C3orf86P, EOMES, RHOH

Transcription factor: ZNF831 (zinc finger protein 831)
